KEGG_METABOLISM_OF_XENOBIOTICS_BY_CYTOCHROME_P450
Homo sapiens, MSigDB 2026.2.Hs, KEGG legacy pathways

Metabolism of xenobiotics by cytochrome P450

Exact source: hsa00980

Members (70):
ADH1A ADH1B ADH1C ADH4 ADH5 ADH6 ADH7 AKR1C1 AKR1C2 AKR1C3 AKR1C4 ALDH1A3 ALDH3A1 ALDH3B1 ALDH3B2 CYP1A1 CYP1A2 CYP1B1 CYP2B6 CYP2C18 CYP2C19 CYP2C8 CYP2C9 CYP2E1 CYP2F1
CYP2S1 CYP3A4 CYP3A43 CYP3A5 CYP3A7 DHDH EPHX1 GSTA1 GSTA2 GSTA3 GSTA4 GSTA5 GSTK1 GSTM1 GSTM2 GSTM3 GSTM4 GSTM5 GSTO1 GSTO2 GSTP1 GSTT1 GSTT2 GSTZ1 MGST1
MGST2 MGST3 UGT1A1 UGT1A10 UGT1A3 UGT1A4 UGT1A5 UGT1A6 UGT1A7 UGT1A8 UGT1A9 UGT2A1 UGT2A3 UGT2B10 UGT2B11 UGT2B15 UGT2B17 UGT2B28 UGT2B4 UGT2B7
